PMC8121977-mmc3.xlsx-Up In HEP PP Vs HEP PC-Gene
Homo sapiens, Enrichr library Rummagene signatures

Study: PMC8121977
Set type: gene sets mined from supplementary tables of open-access papers
Resource: https://rummagene.com/

Labelled up (27):
CYP3A5, IGF1, DEFB1, HPR, FGB, SDS, HPGD, IL1RN, PLA2G2A, CYP2A7, NNMT, CYP2A13, TTR, HAMP, SERPINE1, HAL, ASS1, CYP3A43, TIMP1, FST, FGL1, CYP2A6, TF, HP, ALDOB,
ALB, CRP
